Organism: Macaca mulatta
Source: Gene Ontology annotations
Aspect: biological process
Evidence codes: IBA biological aspect of ancestor

Genes annotated directly (1):
- SLC25A1 (solute carrier family 25 member 1): involved in, IBA

GO term: mitochondrial citrate transmembrane transport
The directed movement of citrate, 2-hydroxy-1,2,3-propanetricarboxylate, into or out of a mitochondrial matrix.
Identifier: GO:0006843
Parent terms: is a citrate transport; is a mitochondrial tricarboxylic acid transmembrane transport
